# ankyloblepharon-ectodermal defects-cleft lip/palate syndrome

Organism: Xenopus laevis
Source: Alliance of Genome Resources disease annotations
Evidence codes: IEA electronic annotation

An ectodermal dysplasia that is characterized by ankyloblepharon filiforme adnatum and cleft lip and palate, and that has material basis in heterozygous mutation in the tumor protein p63 (TP63) gene on chromosome 3q27.

Associated genes (2):
- tp63.L (tumor protein p63 L homeolog): implicated via orthology, IEA based on TP63 (Hsa)
- tp63.S (tumor protein p63 S homeolog): implicated via orthology, IEA based on TP63 (Hsa)

Identifier: DOID:0090119
Synonyms: AEC syndrome; ANKYLOBLEPHARON-ECTODERMAL DEFECTS-CLEFT LIP/PALATE; Ankyloblepharon-Ectodermal Defects-Cleft Lip and Palate Syndrome; Ankyloblepharon-Ectodermal Defects-Cleft Lip-Cleft Palate; Hay-Wells syndrome; Hay-Wells syndrome dominant form
Parent terms: is a autosomal dominant disease; is a ectodermal dysplasia; is a cleft palate; is a Eye Abnormalities; is a cleft lip
